Structure: male germline cell
Species: Drosophila melanogaster
Database: Alliance of Genome Resources curated wild-type expression
Description: Cell that develops into or is itself a spermatozoon.
Identifier: FBbt:00057011
Parent terms: is a germline cell; is a male-specific anatomical entity
Child terms with annotated genes: male germline stem cell (46); spermatogonium (128); spermatocyte (223); spermatid (132); spermatozoon (1150)
Further genes annotated only to more specific terms: 1390

Genes expressed here (21):
- Lasp (lasp): (adult stage, immunohistochemistry) PMID:18655828
- Stat92E (Signal-transducer and activator of transcription protein at 92E): (embryonic stage 17, immunohistochemistry) PMID:19643104; (embryonic stage 14, immunohistochemistry) PMID:19643104; 4 more
- bab1 (bric a brac 1): (adult stage, in situ reporter) PMID:12324949; (larval stage, in situ reporter) PMID:12324949
- gskt (gasket): (adult stage, immunohistochemistry) PMID:17179138; (spermatogenesis, immunohistochemistry) PMID:17179138
- par-1 (par-1): (spermatogenesis, immunohistochemistry) PMID:22024320; (adult stage, immunohistochemistry) PMID:22024320
- Fmr1 (Fragile X messenger ribonucleoprotein 1): (spermatogenesis, immunohistochemistry) PMID:25908854; (adult stage, immunohistochemistry) PMID:25908854
- tud (tudor): (adult stage, immunohistochemistry) PMID:22303351; (spermatogenesis, immunohistochemistry) PMID:22303351
- AGO3 (Argonaute 3): (adult stage, immunohistochemistry) PMID:22303351; (spermatogenesis, immunohistochemistry) PMID:22303351
- nes (nessy): (spermatogenesis, RNA in situ) PMID:26413411; (adult stage, RNA in situ) PMID:26413411
- Cul3 (Cullin 3): (adult stage, RT-PCR) PMID:17880263
- vas (vasa): (spermatogenesis, in situ reporter) PMID:23376537; (adult stage, in situ reporter) PMID:23376537
- aub (aubergine): (spermatogenesis, immunohistochemistry) PMID:25908854; (spermatogenesis, immunohistochemistry) PMID:22303351; 2 more
- nclb (no child left behind): (adult stage, immunohistochemistry) PMID:21752937
- LamC (Lamin C): (adult stage, immunohistochemistry) PMID:23827710; (spermatogenesis, immunohistochemistry) PMID:23827710
- Mgtor (Megator): (adult stage, immunohistochemistry) PMID:26714316; (spermatogenesis, immunohistochemistry) PMID:26714316
- krimp (krimper): (spermatogenesis, immunohistochemistry) PMID:22303351; (adult stage, immunohistochemistry) PMID:22303351
- Hsp83 (Heat shock protein 83): (spermatogenesis, in situ reporter) PMID:12737804; (adult stage, in situ reporter) PMID:12737804
- esg (escargot): (adult stage, in situ reporter) PMID:11902678; (embryonic stage 17, in situ reporter) PMID:11902678; 1 more
- Lar (Leukocyte-antigen-related-like): (adult stage, immunohistochemistry) PMID:22378638; (spermatogenesis, immunohistochemistry) PMID:22378638
- eIF4G2 (eukaryotic translation initiation factor 4G2): (spermatogenesis, immunohistochemistry) PMID:25849588; (adult stage, immunohistochemistry) PMID:25849588
- oys (oysgedart): (adult stage, RNA in situ) PMID:26413411; (spermatogenesis, RNA in situ) PMID:26413411
